Organism: Homo sapiens
Source: miEAA, NPInter mature

microRNAs (24):
- hsa-miR-452-3p
- hsa-miR-30e-3p
- hsa-miR-1470
- hsa-miR-551b-3p
- hsa-miR-148b-3p
- hsa-miR-1228-3p
- hsa-miR-30a-3p
- hsa-miR-145-3p
- hsa-miR-183-3p
- hsa-miR-4277
- hsa-miR-2116-3p
- hsa-miR-7-2-3p
- hsa-miR-622
- hsa-miR-875-3p
- hsa-miR-4282
- hsa-miR-150-3p
- hsa-miR-7-1-3p
- hsa-miR-548g-3p
- hsa-miR-466
- hsa-miR-3164
- hsa-miR-302b-3p
- hsa-miR-4279
- hsa-miR-30d-3p
- hsa-miR-548b-3p

microRNA set: SIRT5
